Organism: Drosophila melanogaster
Source: GTRD 18.06 (part 2 of 2)
Method: at least one ChIP-seq meta-cluster of the factor in the promoter, -1000 to +100 bp from the transcription start site

Bound genes, continued:
flfl, fln, Flo2, flr, Fmr1, for, FoxK, foxo, Fpgs1, Fpps, frc, frj, Frl, Fs, fs(1)h, fs(1)K10, fs(1)Ya, fs(1)Yb, fsd, Fsn, ftz-f1, fu, FucTB, Fur1, Fur2,
fus, futsch, fw, fwe, fy, fz3, fzr2, fzy, g, Gabat, Gale, galectin, Galk, galla-1, galla-2, Galphao, GalT1, gammaTub23C, gammaTub37C, GAPcenA, Gar1, garz, Gas41, GatB, GatC,
gb, gbb, Gbeta13F, Gbeta5, Gbeta76C, GC, GC1, GCC185, gce, gcl, gcm, Gcn2, Gcna, GCS2alpha, Gdh, Gdi, gek, geminin, Gen, Gfat2, gfzf, Gga, Ggamma1, GIIIspla2, gish,
Git, Gk1, Gk2, gkt, GLaz, Gld, Gle1, GlnRS, glo, Glos, GluProRS, GluRS-m, Glut4EF, Glys, Gmap, Gmer, Gmppa, Gmppb, GNBP2, Gnpat, Gnptab, Got2, Gp210, Gp93, Gpat4,
GPHR, Gr61a, Gr63a, Gr97a, GramD1B, grh, Grip, Grip71, Grip84, gro, grp, Grp170, Grx3, Grx5, GstE12, GstE13, GstE14, GstE7, GstO1, GstS1, GstT4, Gtpx, gudu, Gug, gukh,
GV1, gw, gwl, Gyc76C, Hacd1, haf, hang, Hap40, Hat1, Hayan, HBS1, Hcs, HDAC3, HDAC4, HDAC6, hdm, Hecw, Hel89B, Helz, HemK2, hep, HERC2, Herc4, Hers, Hex-A,
hfw, hid, Hil, Hinfp, HINT1, HIP, Hip1, Hip14, HipHop, Hipk, HIPP1, His-Psi:CR31614, His2Av, His3.3B, His4r, HisCl1, hiw, Hmbs, Hmgcr, HmgD, Hmgs, HmgZ, Hmr, Hmt4-20, Hmu,
hng1, hob, homer, HP1b, HP4, Hph, hppy, hpRNA:CR18854, HPS1, HPS4, Hr3, Hr38, Hr39, Hr4, Hr78, Hr96, Hrb27C, Hrb87F, Hrb98DE, hrg, hrm, Hrs, Hs6st, Hsc20, Hsc70-3,
Hsc70-4, Hsc70-5, Hsepi, Hsf, Hsl, Hsp67Ba, Hsp83, HSPBAP1, HSPC300, htk, HtrA2, hts, HUWE1, Hydr1, hyx, hzg, I-2, Ibf1, Ice1, Ide, Idgf4, Idh, Idh3a, Idh3b, if,
Ifrd1, IFT52, IKKbeta, IKKepsilon, IleRS, ImpE1, inc, Indy, INPP5E, InR, IntS10, IntS3, IntS6, Invadolysin, Ip259, IP3K1, IPIP, Ipk2, Ir31a, Ir60b, Irbp, Irbp18, Irc, Ire1, Irp-1B,
Iru, IscU, Isha, Iswi, ItgaPS5, Itpr, jagn, janA, jb, jbug, Jhbp4, JIL-1, jim, jing, Jon25Bi, Josd, Jupiter, Kank, Kap-alpha1, Kap-alpha3, Kap3, Kat60, kat80, kay, kcc,
Kcmf1, Kdm2, Kdm3, Kdm4B, kdn, Kdsr, Keap1, kek1, kipf, kis, klar, Klc, KLHL18, Klp10A, Klp31E, Klp3A, Klp64D, Klp67A, Kmn2, Kots, Kpc1, Kpc2, Kr-h1, Kr-h2, kra,
kraken, kri, KrT95D, krz, ksh, kto, kud, kuk, Kul, kuz, kz, l(1)G0020, l(1)G0320, l(2)05287, l(2)05714, l(2)34Fd, l(2)37Bb, l(2)37Cd, l(2)gd1, l(2)k01209, l(2)k05819, l(2)k09022, l(2)k09848, l(2)k10201, l(2)SH0834,
l(3)04053, l(3)07882, l(3)72Dn, l(3)L1231, l(3)neo38, L2HGDH, Lamtor3, Lamtor4, lap, Lap1, lark, larp, Larp4B, Las, LBR, Lcp9, Leash, lectin-22C, Lerp, Letm1, LeuRS, LeuRS-m, Lhr, lic, lig,
lili, lilli, Lim1, lin, lin-52, Lint-1, Lint-O, Liprin-alpha, Liprin-beta, Lipt1, Lipt2, Lis-1, Lkb1, LManI, Lmpt, lncRNA:CR30055, lncRNA:CR31781, lncRNA:CR32368, lncRNA:CR32582, lncRNA:CR32660, lncRNA:CR33942, lncRNA:CR34335, lncRNA:CR41257, lncRNA:CR42549, lncRNA:CR42646,
lncRNA:CR42794, lncRNA:CR42861, lncRNA:CR43130, lncRNA:CR43242, lncRNA:CR43256, lncRNA:CR43496, lncRNA:CR43644, lncRNA:CR43686, lncRNA:CR43765, lncRNA:CR43808, lncRNA:CR43830, lncRNA:CR43857, lncRNA:CR43899, lncRNA:CR43907, lncRNA:CR43989, lncRNA:CR43995, lncRNA:CR44032, lncRNA:CR44068, lncRNA:CR44091, lncRNA:CR44092, lncRNA:CR44103, lncRNA:CR44146, lncRNA:CR44209, lncRNA:CR44218, lncRNA:CR44285,
lncRNA:CR44294, lncRNA:CR44299, lncRNA:CR44365, lncRNA:CR44392, lncRNA:CR44458, lncRNA:CR44517, lncRNA:CR44536, lncRNA:CR44589, lncRNA:CR44619, lncRNA:CR44691, lncRNA:CR44712, lncRNA:CR44733, lncRNA:CR44759, lncRNA:CR44762, lncRNA:CR44763, lncRNA:CR44779, lncRNA:CR44784, lncRNA:CR44809, lncRNA:CR44814, lncRNA:CR44826, lncRNA:CR44888, lncRNA:CR44945, lncRNA:CR44966, lncRNA:CR44985, lncRNA:CR44991,
lncRNA:CR44994, lncRNA:CR45168, lncRNA:CR45181, lncRNA:CR45183, lncRNA:CR45187, lncRNA:CR45212, lncRNA:CR45221, lncRNA:CR45299, lncRNA:CR45321, lncRNA:CR45324, lncRNA:CR45363, lncRNA:CR45407, lncRNA:CR45433, lncRNA:CR45438, lncRNA:CR45444, lncRNA:CR45446, lncRNA:CR45455, lncRNA:CR45463, lncRNA:CR45472, lncRNA:CR45475, lncRNA:CR45478, lncRNA:CR45480, lncRNA:CR45618, lncRNA:CR45646, lncRNA:CR45668,
lncRNA:CR45670, lncRNA:CR45805, lncRNA:CR45899, lncRNA:CR45936, lncRNA:CR45962, lncRNA:CR46035, lncRNA:CR46075, lncRNA:CR46085, lncRNA:CR46090, lncRNA:CR46119, lncRNA:CR46204, lncRNA:CR46257, lok, lola, lolal, Lon, LpR2, Lpt, lqfR, Lrch, LRR, Lrr47, Lrrk, Lsd-2, Lsm12a,
LSm3, LSm7, Lst, Ltn1, lva, lwr, LysRS, M1BP, M6, maf-S, Magi, MagR, magu, mahj, mam, MAN1, MAPk-Ak2, Mapmodulin, mars, mask, Mat89Ba, mats, Max, mbc, MBD-like,
mbf1, mbm, mbt, Mccc1, Mcm10, Mcm2, Mcm5, Mcm6, Mcm7, MCPH1, Mcr, Mdh1, mdlc, Mdr49, mdy, me31B, Med, MED10, MED14, MED19, MED20, MED22, MED23, MED27, MED31,
MED6, MED7, MED8, MED9, Megf8, mei-41, mei-9, mei-P26, mei-S332, Meics, Mekk1, melt, Membrin, Men, Men-b, MEP-1, Mer, Mes2, MESK2, MESR4, Met, Mettl14, Mettl2, Mettl5, Mfe2,
mfr, mfrn, MFS10, MFS16, Mgat2, Mhcl, mi, mib2, Mical, MICAL-like, Miga, milt, mio, mip130, mir-14, mir-2493, mir-2497, mir-2501, mir-276a, mir-279, mir-303, mir-3643, mir-3645, mir-4910, mir-4911,
mir-4912, mir-4918, mir-4949, mir-4955, mir-4968, mir-4974, mir-4977, mir-4980, mir-9374, mir-982, mir-986, mir-994, mir-995, mir-ban, Mitofilin, mkg-p, Mkk4, MKP-4, Mlc-c, Mlc2, mld, mle, mlt, MME1, Mmp1,
Mms19, MnM, Mnr, Mnt, Mob2, Moca-cyp, mod, mod(mdg4), Moe, moi, Mon1, Mondo, mor, morgue, Mov10, Mpp6, Mppe, Mps1, Mpv17, MRG15, Mrgn1, mri, mrn, mRpL10, mRpL11,
mRpL16, mRpL17, mRpL18, mRpL2, mRpL20, mRpL23, mRpL24, mRpL32, mRpL34, mRpL35, mRpL39, mRpL42, mRpL43, mRpL48, mRpL52, mRpL53, mRpL9, mRpS10, mRpS11, mRpS14, mRpS16, mRpS17, mRpS18A, mRpS21, mRpS22,
mRpS25, mRpS29, mRpS30, mRpS31, mRRF2, mrt, Mrtf, ms(3)K81, msb1l, Msh6, msl-1, msl-2, msn, Msp300, msps, mst, Mst36Fa, Mst57Db, Mt2, MTA1-like, Mtch, mtDNA-helicase, mTerf5, mth, mthl1,
mthl14, mthl2, mthl7, Mtl, mtm, MTPAP, mtsh, mu2, muc, mud, Mur2B, mura, mus101, mus304, mus312, mus81, mute, Muted, Mvb12, Mvk, mxc, mxt, Mybbp1A, myd, Myo31DF,
Myo95E, Myt1, na, Naa15-16, Naa20A, Naa30A, Naa40, Naa80, nab, Nab2, Nacalpha, nAChRbeta3, NaCP60E, Nadk1a, Nadk1b, nahoda, Nak, nanos, NANS, Nap1, Naprt, NAT1, Nbr, nbs, NC2alpha,
NC2beta, ncd, ND-30, ND-75, ND-AGGG, ND-B12, ND-B14, ND-B8, ND-MNLL, Ndf, neb, Nedd4, nej, Nelf-A, NELF-B, nero, nes, nesd, NetA, neur, NFAT, Nhe1, Nin, NiPp1, Nipsnap,
Nle, Nlp, Nmd3, Nmda1, Nmdmc, nmdyn-D6, Nmnat, nmo, Nnf1a, Noc1, Noc2, nocte, noi, Non2, Non3, Nop17l, nop5, nopo, Nopp140, nord, norpA, Nost, Not1, Not10, Not3,
Notum, NP15.6, Npc1a, Npc2a, Npl4, Nprl3, Nrd1, Nrg, Nrx-1, Nrx-IV, Ns1, Ns4, NSD, nsl1, nSMase, Nt5a, Nt5c, ntc, NTPase, NtR, Nubp1, Nubp2, Nubpl, nudE, Nulp1,
Nup133, Nup153, Nup154, Nup205, Nup37, Nup44A, Nup50, Nup58, Nup75, Nup93-2, Nup98-96, nvy, nwk, Nxf3, O-fut2, oaf, Obp47b, Obp93a, oc, ocm, Ocrl, Oda, Oga, Ogdh, ogre,
okr, omd, or, orb, orb2, Orc3, Orc5, Orcokinin, Os-C, OS9, Oseg6, osi, Osi9, otp, ova, ox, oxt, oys, p, p38a, P5CDh1, P5cr-2, pAbp, pad, Pal1,
pan, PAN2, PAN3, PAPLA1, par-1, Parg, Paris, Patronin, Patsas, Pbgs, pbl, Pbp95, Pcf11, pch2, pcm, PCNA2, pcs, pcx, Pcyt1, PDCD-5, Pde11, Pde9, pdgy, Pdk1, pdm3,
Pdp, Pdp1, Pdrg1, Pdss2, pea, peb, Pect, PEK, pelo, pen-2, peng, Pepck1, Pex10, Pex11c, Pex12, Pex13, Pex14, Pex6, Pez, Pfrx, Pgam5, Pgant1, Pgant3, PGAP2, PGAP3,
pgc, Pgi, Pgk, Pglym78, PGRP-LD, PGRP-LE, ph-p, Phae1, Phb1, Phf5a, Phf7, PI31, Pi3K68D, Pi3K92E, PICK1, pico, Piezo, Pif1A, Pif1B, PIG-A, PIG-C, PIG-F, PIG-G, PIG-L, PIG-N,
PIG-P, PIG-Q, PIG-U, PIG-V, PIG-Wb, Pih1D1, pim, Pino, pins, Pis, Pisd, pit, piwi, pix, pk, Pka-C1, Pka-C3, Pka-R2, Pkc98E, PLCXD, Pli, pll, Plp, plu, Plzf,
Pmi, Pmm2, Pmvk, pn, PNKP, PNPase, pns, pnt, PNUTS, pod1, poe, PolA2, PolD1, PolD2, PolD3, POLDIP2, PolE4, PolG2, PolH, PolI, Polr1A, Polr1C, Polr1D, Polr1F, Polr2A,
Polr2B, Polr2H, Polr2J, Polr2K, Polr2M, Polr3C, Polr3F, Polr3H, Polr3I, Polr3K, polybromo, PolZ1, PolZ2, pon, Pop1, Pop5, por, porin, POSH, Pp4-19C, Ppat-Dpck, ppk12, ppk29, PPO3, PPP1R15,
PPP4R2r, pps, Ppt1, PQBP1, pr, Prat, PrBP, prd1, pre-mod(mdg4)-AA, pre-mod(mdg4)-AB, pre-mod(mdg4)-AD, pre-mod(mdg4)-AE, pre-mod(mdg4)-B, pre-mod(mdg4)-C, pre-mod(mdg4)-E, pre-mod(mdg4)-G, pre-mod(mdg4)-H, pre-mod(mdg4)-I, pre-mod(mdg4)-J, pre-mod(mdg4)-K, pre-mod(mdg4)-L, pre-mod(mdg4)-N, pre-mod(mdg4)-O, pre-mod(mdg4)-P, pre-mod(mdg4)-T,
pre-mod(mdg4)-U, pre-mod(mdg4)-V, pre-mod(mdg4)-W, pre-mod(mdg4)-X, pre-mod(mdg4)-Y, pre-mod(mdg4)-Z, PRL-1, prod, promL, pros, Prosalpha4, Prosbeta2, Prosbeta2R2, Prosbeta3, Prosbeta4, Prp18, Prp19, Prp3, Prp39, Prp6, Prp8, Prtl99C, prtp, Prx2, Prx4,
Prx6a, Psa, Psc, Psf1, PsGEF, Psi, psidin, PSMG1, psq, pst, Pten, pths, PTP-ER, Ptp52F, Ptp61F, Ptp69D, Ptp99A, Ptpmeg, Ptpmeg2, Ptx1, puc, puf, pug, pum, puml,
Pur-alpha, Pus1, Pus10, Pus7, put, Pvr, pwn, px, PXo, PyK, pyr, Pyroxd1, pzg, qkr54B, qkr58E-1, qless, qm, qsm, Qsox1, r, r-l, r2d2, Rab10, Rab18, Rab2,
Rab21, Rab39, Rab3GAP1, Rab4, Rab40, Rab5, Rab7, RabGGTb, RabX1, Rack1, Rad17, rad50, Rad60, Rad9, Rae1, RAF2, RagA-B, Rala, Ranbp21, RanBP3, RanBPM, Rap1, Rap2l, RapGAP1, raptor,
ras, raskol, Rassf, RASSF8, rb, Rbbp5, Rbcn-3A, Rbcn-3B, Rbp1, Rbsn-5, Rcc1, Rcd-1, Rcd4, Rcd5, rdgA, rdgBbeta, rdx, reb, rec, red, ReepA, ReepB, REG, Reg-5, regucalcin,
rempA, REPTOR, REPTOR-BP, retm, Rev1, RfC38, Rfx, Rga, rgr, Rh5, Rhau, Rheb, rho-7, Rho1, RhoBTB, RhoGAP100F, RhoGAP15B, RhoGAP18B, RhoGAP19D, RhoGAP68F, RhoGAP71E, RhoGDI, RhoGEF3, RhoGEF4, RIC-3,
rictor, Rint1, RIOK1, Rip11, Ripalpha, Rlb1, Rm62, rn, RN-tre, RNaseZ, Rnb, rngo, rnh1, rno, RnpS1, ro, robo1, robo2, rod, Rok, Rop, Ror, Rox8, RPA1, Rpe,
RpL10Ab, RpL12, RpL18, RpL18A, RpL19, RpL22, RpL24-like, RpL27A, RpL28, RpL29, RpL3, RpL31, RpL32, RpL34b, RpL35, RpL36, RpL36A, RpL39, RpL4, RpL7A, RpL9, RpLP0-like, Rpn8, Rpp14b, Rpp20,
Rpp21, RpS10b, RpS14a, RpS14b, RpS15Aa, RpS17, RpS18, RpS19a, RpS19b, RpS20, RpS21, RpS27A, RpS28a, RpS28b, RpS30, RpS5a, RpS6, RpS7, RpS8, RpS9, Rpt1, Rpt3R, Rpt4, Rpt5, Rrp1,
Rrp5, Rrp6, Rs1, Rsbp15, Rsod, Rsph1, rswl, Rtca, Rtel1, rtet, RtGEF, Rtnl1, Rtnl2, rtv, rudhira, rumi, rush, rut, rux, S, S6k, Sac1, Saf-B, salm, salr,
Sam-S, SamDC, san, Sans, Sap-r, Sap130, Sap30, Sar1, Sara, Sarm, Sas-4, Sas-6, sau, sav, Saysd1, Sbat, Sbf, Sbp2, SC35, sca, scaf, scaf6, SCaMC, SCAR, scaRNA:MeU5-C46,
scaRNA:MeU5-G38, SCCRO3, SCCRO4, scf, Scgalpha, Scgbeta, Schip1, schlank, SCOT, scramb2, ScsbetaA, ScsbetaG, scu, scyl, Sdb, Sdc, SdhA, SdhBL, SdhC, sdk, sds22, sdt, Sec15, Sec16, Sec23,
Sec3, Sec5, Sec61alpha, Sec61beta, Sec61gamma, SecS, sei, Seipin, SelR, SelT, Sema1b, Sema2a, Sema2b, senju, Septin5, Ser, Set, Set1, Set8, Setx, SF1, SF2, Sf3b1, Sf3b3, Sf3b5,
Sf3b6, sfl, Sfmbt, Sfp24F, Sfxn2, Sgf29, sgg, Sgt, Sh3beta, SH3PX1, Shab, shakB, shams, Shark, shg, Shmt, shop, shrb, Shrm, shtd, sick, SIDL, sima, Sin1, Sin3A,
sip2, sip3, Sirt2, Sirt4, Sirt6, Sirup, siz, SK, Sk2, skd, SkpA, SkpB, slbo, Slh, sli, Slik, slim, SLIRP1, SLIRP2, sll, slmo, Slu7, slx1, SmB, SMC3,
SMC5, SMC6, SmD1, smg, Smg5, smid, smo, smp-30, Smr, Sms, SMSr, Smu1, Smurf, Smyd4-1, Smyd5, Snap29, Snapin, sncRNA:157, sncRNA:204, sncRNA:254, sncRNA:641, sncRNA:649, sncRNA:CR43603, sno, snoRNA:229,
snoRNA:291, snoRNA:2R:9445205, snoRNA:2R:9445410, snoRNA:CG43051-a, snoRNA:Dek-a, snoRNA:Edc3-a, snoRNA:gcl-a, snoRNA:M, snoRNA:Me18S-A425, snoRNA:Me18S-A469, snoRNA:Me18S-C1096, snoRNA:Me18S-C1366, snoRNA:Me18S-C1831, snoRNA:Me18S-C419, snoRNA:Me18S-G1358a, snoRNA:Me18S-G1952, snoRNA:Me28S-A1322, snoRNA:Me28S-A1666a, snoRNA:Me28S-A2589a, snoRNA:Me28S-A3407a, snoRNA:Me28S-A774a, snoRNA:Me28S-A774b, snoRNA:Me28S-C3227a, snoRNA:Me28S-C3227b, snoRNA:Me28S-C3420a,
snoRNA:Me28S-G2173, snoRNA:Me28S-G3081a, snoRNA:Me28S-G3253, snoRNA:Me28S-G980, snoRNA:Me28S-U1848, snoRNA:Me28S-U2134a, snoRNA:Me28S-U2134b, snoRNA:Me28S-U3344a, snoRNA:Or-aca2, snoRNA:Or-aca3, snoRNA:Or-CD8, snoRNA:Psi18S-1086, snoRNA:Psi18S-110, snoRNA:Psi18S-1275, snoRNA:Psi18S-1295, snoRNA:Psi18S-1377a, snoRNA:Psi18S-996, snoRNA:Psi28S-1135a, snoRNA:Psi28S-1153, snoRNA:Psi28S-1175a, snoRNA:Psi28S-1175b, snoRNA:Psi28S-1837a, snoRNA:Psi28S-2179, snoRNA:Psi28S-2444, snoRNA:Psi28S-2562,
snoRNA:Psi28S-2626, snoRNA:Psi28S-2648, snoRNA:Psi28S-3308, snoRNA:Psi28S-3327a, snoRNA:Psi28S-3327b, snoRNA:SC35-a, snoRNA:SC35-b, snoRNA:U29:54Eb, Snrk, snRNA:U1:95Ca, snRNA:U5:35D, snu, Snup, Snx21, Snx3, so, Socs16D, sofe, sol, sona, sordd1, sordd2, sowah, Sox14, Sox15,
SoxN, spas, Spase22-23, Spc25, spdi, Spec2, Spf30, Spf45, spg, Spg7, spi, spirit, Sply, spn-A, spn-B, spn-E, Spn27A, Spn55B, Spn88Eb, spoon, SppL, Spps, Sps2, Spt, Spt-I,
Spt3, Spt5, Spx, sqd, sqh, squ, Src64B, srl, Srp14, Srp19, Srp54, Srp68, Srp72, Srp9, Srrm234, srw, Sry-delta, ssh, ssp2, ssp3, SsRbeta, Ssrp, sstn, sta, Stam,
Stat92E, stau, stck, step, stg, sti, stil, Sting, Stip1, sturkopf, stwl, stx, sty, Su(dx), su(f), Su(fu), Su(H), su(Hw), Su(P), su(r), su(sable), Su(Tpl), Su(var)2-10, Su(var)2-HP2, Su(var)3-7,
Su(z)12, Su(z)2, sug, Sumo, superdeath, Surf1, sut1, Svil, sw, swa, swm, Swt1, Sxl, Syb, syd, Sym, Synj, Syt14, Syx13, Syx16, Syx17, Syx18, Syx5, Syx6, Tab2,
Taf10b, Taf12, Taf13, TAF1C-like, Taf2, Taf4, Taf5, Taf6, Taf7, Taf8, tai, Tailor, Taldo, tamo, Tango10, Tango11, Tango2, Tango6, Tao, tapas, tara, Targ3, Task7, tay, Taz,
Tbc1d15-17, TBC1D16, Tbc1d22, TBC1D23, TBC1d7, Tbc1d8-9, Tcs1, Tcs3, Tcs5, Tcs6, Tctp, tea, tefu, Teh1, temp, Tep4, Tes, Tet, tey, Tfb4, Tfb5, TfIIA-L, TfIIB, TfIIEalpha, TfIIFalpha,
Tgi, tgo, Tgs1, THADA, THG, tHMG1, thoc5, thoc6, ThrRS, Tie, tim, Tim10, Tim8, Tim9a, tinc, Tip60, tkv, Tlk, Tm1, Tm2, Tmem18, Tmem214, TMEM216, Tmep, Tmhs,
tmod, Tmx3, tna, tnc, Tnks, Tnpo, Tnpo-SR, toc, tok, Tom70, Top1, Top2, Top3beta, Torsin, tou, TppII, Tpr2, Tpt, tra2, Traf4, tral, TRAM, trbd, Tre1, trem,
Trf, trio, Trissin, Trl, Trm1, Trm7-34, Trmt112, Trmt6, Trmt61, trn, tRNA:His-GTG-1-3, tRNA:His-GTG-1-4, tRNA:Leu-TAA-2-1, tRNA:Phe-GAA-1-2, tRNA:Trp-CCA-2-2, tRNA:Tyr-GTA-1-7, tRNA:Tyr-GTA-1-8, trol, Trp1, Trpgamma, Trs23, Trs33, trsn, trx, Tsf2,
Tsp39D, Tsp3A, Tsp42Ed, Tsp42Ee, Tsp86D, Tsp96F, Ttc19, Ttc7, Ttd14, ttk, TTLL12, TTLL5, ttm50, tty, tum, Tusp, twe, tweek, twf, twin, tws, twy, Txl, tyf, TyrRS-m,
U2af38, U2af50, U4-U6-60K, Uba2, Uba4, Ubc10, Ubc2, UbcE2M, Ube3a, Ubi-p63E, Ublcp1, Ubqn, Uch, Uch-L5, Ucp4A, udd, Uev1A, Ugalt, Ugt316A1, Ugt35D1, Uhg7, Uhg8, unc, unc-104, unc-119,
Unc-76, Unc50, uncNacbeta, und, uno, unpg, up, upd1, Uqcc1, UQCR-11, UQCR-6.4, UQCR-C1, UQCR-C2, usp, Usp10, Usp16-45, Usp2, Usp20-33, Usp30, Usp5, Utx, uzip, ValRS, Vap33, Vav,
veli, velo, verm, Vha100-1, Vha100-2, Vha13, Vha16-1, Vha16-5, Vha55, Vha68-1, VhaAC39-1, VhaAC45, VhaM9.7-a, VhaM9.7-b, Vhl, vib, vig2, vimar, vir, vlc, Vlet, vls, Vml, vnc, Vps13,
Vps13B, Vps13D, Vps16A, Vps16B, Vps20, Vps24, Vps26, Vps33B, Vps36, Vps39, Vps45, Vps52, Vps53, vret, vri, Vrp1, vsg, Vsp37A, w, wac, wap, wash, WASp, wcy, wda,
wdb, wde, Wdfy2, wdn, Wdr24, Wdr33, Wdr37, wds, wech, wfs1, wg, wmd, WRNexo, wuho, Wwox, X11L, x16, Xe7, xit, XNP, Xpac, XRCC1, Xrcc2, Xxylt, y,
yata, yellow-f2, yem, yin, yki, YL-1, YME1L, Ype, Ythdc1, Ythdf, yuri, ZAP3, Zasp66, Zcchc7, Zdhhc8, Zfrp8, Zif, Zip102B, Zip71B, Zip99C, Zir, zld, Zn72D, ZnT41F, ZnT77C,
ZnT86D, zpg, Zw, Zw10, Zwilch

Factor: Kdm5 (Lysine demethylase 5)
